Organism: Mus musculus
Source: miEAA, miRWalk GO mature

microRNAs (5):
mmu-miR-124-3p mmu-miR-17-5p mmu-miR-181a-5p mmu-miR-26a-5p mmu-miR-9-5p

microRNA set: GO0042347 negative regulation of nf kappab import into nucleus
